Organism: Mus musculus
Source: miEAA, miRTarBase mature

microRNAs (7):
mmu-miR-124-3p, mmu-miR-3059-5p, mmu-miR-3073a-5p, mmu-miR-324-3p, mmu-miR-433-3p, mmu-miR-470-5p, mmu-miR-686

microRNA set: Cln8
